# Charcot-Marie-Tooth disease type 1B

Organism: Homo sapiens
Source: GenCC gene-disease validity submissions

Genes (1):
- MPZ (myelin protein zero): strong (autosomal dominant, Labcorp Genetics (formerly Invitae)) PMID:11160475 PMID:11437164; definitive (autosomal dominant, Laboratory for Molecular Medicine); supportive (autosomal dominant, Orphanet) PMID:20301384

Identifier: MONDO:0007307
